GO term: electron transfer activity
Species: Candidozyma auris
Database: Gene Ontology annotations
Description: A molecular function representing the directed movement of electrons from one molecular entity to another, typically mediated by electron carriers or acceptors, resulting in the transfer of energy and/or the reduction-oxidation (redox) transformation of chemical species. This activity is fundamental to various biological processes, including cellular respiration and photosynthesis, as well as numerous enzymatic reactions involved in metabolic pathways.
Identifier: GO:0009055
Parent terms: is a molecular_function
Child terms with annotated genes: cytochrome-c oxidase activity (8); electron-transferring-flavoprotein dehydrogenase activity (2); quinol-cytochrome-c reductase activity (2); NADH dehydrogenase (ubiquinone) activity (11)
Aspect: molecular function
Evidence codes: IEA electronic annotation

Genes annotated directly: enables, IEA (38):
CJI97_002743, CJI97_005392, CJI97_001232, CJI97_004567, CJI97_000175, CJI97_001518, CJI97_004424, CJI97_002765, CJI97_002741, CJI97_002217, CJI97_004538, CJI97_003876, CJI97_002994, CJI97_000322, B9J08_002689, CJI97_000706, CJI97_002721, CJI97_001079, CJI97_001893, CJI97_001240, CJI97_001722, CJI97_002612, CJI97_001282, CJI97_004225, B9J08_000173,
B9J08_002404, CJI97_001156, CJI97_004973, CJI97_001994, CJI97_001089, CJI97_001905, CJI97_000545, B9J08_005440, B9J08_001863, CJI97_002692, CJI97_001520, B9J08_000150, CJI97_005515

Further genes annotated to more specific terms (21):
B9J08_000419, B9J08_001351, B9J08_002759, B9J08_003122, B9J08_003300, B9J08_004753, CJI97_000145, CJI97_000148, CJI97_000339, CJI97_000419, CJI97_001458, CJI97_002072, CJI97_002073, CJI97_002820, CJI97_003076, CJI97_003198, CJI97_003375, CJI97_004336, CJI97_004699, CJI97_004806, CJI97_005587
